# Depressive Disorder, Major

Organism: Homo sapiens
Source: Enrichr library PhenGenI Association 2021
Set type: genes mapped to variants associated with a trait
Resource: https://www.ncbi.nlm.nih.gov/gap/phegeni

Genes (66):
- ANO6 (anoctamin 6)
- NEUROD6 (neuronal differentiation 6)
- PARD3 (par-3 family cell polarity regulator)
- SDCBPP1 (syndecan binding protein pseudogene 1)
- RCN1 (reticulocalbin 1)
- ANPEP (alanyl aminopeptidase, membrane)
- CDH12 (cadherin 12)
- LINC01108 (long independently transcribed non-coding RNA 1108)
- RNA5SP431 (RNA, 5S ribosomal pseudogene 431)
- RPS27P18 (ribosomal protein S27 pseudogene 18)
- WWC2 (WW and C2 domain containing 2)
- PPARG (peroxisome proliferator activated receptor gamma)
- LINC00298 (long intergenic non-protein coding RNA 298)
- ALK (ALK receptor tyrosine kinase)
- CNTN6 (contactin 6)
- EI24P5 (EI24 pseudogene 5)
- KRT18P51 (keratin 18 pseudogene 51)
- DNMT3B (DNA methyltransferase 3 beta)
- CWF19L1 (CWF19 like cell cycle control factor 1)
- RPL12P11 (ribosomal protein L12 pseudogene 11)
- RPL17P10 (ribosomal protein L17 pseudogene 10)
- PTPRT (protein tyrosine phosphatase receptor type T)
- MAF (MAF bZIP transcription factor)
- LINC00937 (long independently transcribed non-coding RNA 937)
- RPL23P11 (ribosomal protein L23 pseudogene 11)
- ZNF333 (zinc finger protein 333)
- NEFM (neurofilament medium chain)
- RAD51B (RAD51 paralog B)
- C1QBPP1 (complement C1q binding protein pseudogene 1)
- LINC00424 (long independently transcribed non-coding RNA 424)
- ZCCHC7 (zinc finger CCHC-type containing 7)
- RPS10P16 (ribosomal protein S10 pseudogene 16)
- NPBWR1 (neuropeptides B and W receptor 1)
- LAPTM4A (lysosomal protein transmembrane 4 alpha)
- PLSCR5 (phospholipid scramblase family member 5)
- EXT1 (exostosin glycosyltransferase 1)
- MRPS21P6 (mitochondrial ribosomal protein S21 pseudogene 6)
- ZNF664-FAM101A
- KITLG (KIT ligand)
- MRPS6P4 (mitochondrial ribosomal protein S6 pseudogene 4)
- FGF9 (fibroblast growth factor 9)
- PCLO (piccolo presynaptic cytomatrix protein)
- RPS16P2 (ribosomal protein S16 pseudogene 2)
- OCIAD2P1 (OCIA domain containing 2 pseudogene 1)
- UQCRHP4 (ubiquinol-cytochrome c reductase hinge protein pseudogene 4)
- RPL6P17 (ribosomal protein L6 pseudogene 17)
- RPL23AP38 (ribosomal protein L23a pseudogene 38)
- KCNK2 (potassium two pore domain channel subfamily K member 2)
- MROH2A (maestro heat like repeat family member 2A)
- BABAM2 (BRISC and BRCA1 A complex member 2)
- MAPRE1 (microtubule associated protein RP/EB family member 1)
- WT1 (WT1 transcription factor)
- ADCYAP1R1 (ADCYAP receptor type I)
- SLC25A51P3 (SLC25A51 pseudogene 3)
- TSEN2 (tRNA splicing endonuclease subunit 2)
- PTK2B (protein tyrosine kinase 2 beta)
- CFLAR (CASP8 and FADD like apoptosis regulator)
- RPL21P71 (ribosomal protein L21 pseudogene 71)
- SHC4 (SHC adaptor protein 4)
- GAPDHP24 (glyceraldehyde 3 phosphate dehydrogenase pseudogene 24)
- HHIP-AS1 (HHIP antisense RNA 1)
- COX6CP6 (cytochrome c oxidase subunit 6C pseudogene 6)
- RNF144A (ring finger protein 144A)
- MIR3155B (microRNA 3155b)
- LOC101929617
- FDPSP6 (farnesyl diphosphate synthase pseudogene 6)
